Relations of Homo sapiens HSPBP1 in MSigDB transcription factor motif sets, through Pathway Commons

HSPBP1 has its expression controlled by SF1; TCF3.